Organism: Homo sapiens
Source: Probes & Drugs

Targets (5):
- ATRIP (ATR interacting protein): biochemical pActivity 7.85
- TAF1 (TATA-box binding protein associated factor 1): biochemical pActivity 6.08
- PRKDC (protein kinase, DNA-activated, catalytic subunit): biochemical pActivity 5.13
- ATR (ATR checkpoint kinase): biochemical pActivity 7.85
- MTOR (mechanistic target of rapamycin kinase): biochemical pActivity 5.92; cellular pActivity 5.24

Compound: AZD6738
